Organism: Homo sapiens
Source: GeneSigDB
Tissue: Stem Cell
Study organism: Human
Platform: Affymetrix human genome U133 (HG-U133A and HG-133B)
Source paper: PMID 16100004, Table51

Genes (71):
ACTA1, ADAMTS2, ADAMTS5, AGPAT3, AHNAK, ALCAM, ALDH1A1, AMOTL1, APOA1, ARHGAP24, BDNF, CDC42EP3, CDH6, CER1, COL12A1, COL4A1, COMP, DACH1, DDX3Y, EPHA2, FBLN2, FBLN5, FN1, FOXD1, GATA6,
GLIPR1, GREM2, HDLBP, HOXA1, IGFBP3, INSM1, LAMA2, LMO7, LTBP3, MAP4, MBD2, MFAP3L, MFAP5, NAV3, NEXN, NODAL, NPPB, NR2F1, NRP1, P4HA3, PAG1, PARM1, PARVA, PCDH10, PDE4DIP,
PPP1R14C, RGS5, RP11-371I1.2, RSPO3, RUNX2, SEMA3C, SEMG1, SERPINE1, SIAH2, SIX1, SLC22A3, SP5, SPX, SYTL2, TBX3, TBX5, TENM2, TENT5A, TSHZ1, TSLP, ZNF25

Signature: StemCell_Skottman06_91genes
Table 5. Genes specifically expressed in HS237 hESCs cultured in serum-containing medium and with greater than twofold level compared with signal level in hESCs cultured in SR medium a Abbreviations: FC  fold change; hESC  human embryonic stem cell; SR  serum replacement.
